# Tgif1 (TGFB-induced factor homeobox 1)

Organism: Mus musculus
Source: RegNetwork

Targets (417):
1700007P06Rik, 1700052K11Rik, 1700057H15Rik, 2210408F21Rik, 3110015C05Rik, 4930430F21Rik, 4930523C07Rik, 4930558K02Rik, 4930573O16Rik, 4931414P19Rik, 4933400B14Rik, 5830418P13Rik, 6820408C15Rik, 9130024F11Rik, Abhd18, Abra, Actc1, Adgra3, Adgrf2, Aldh3b1, Aldoc, Ankrd13a, Apoo, Apoo-ps, Aqp1,
Arf5, Arfgef1, Arhgdib, Arid5a, Aup1, BC028528, BC030336, Bcl6, Bpifc, Ca3, Ca6, Cabp5, Capza1, Capza2, Cbx5, Ccn1, Ccn4, Cd151, Cdc45, Cdh22, Cdk15, Cdnf, Cep57l1, Cfap97d1, Chodl,
Clcf1, Cog4, Col5a1, Col7a1, Cpt1b, Creb3l2, Crh, Ctcf, Cyp8b1, D1Pas1, D830032E09Rik, Dact3, Dap3, Dbp, Dbx1, Ddx50, Dennd4a, Dhdds, Dlg2, Dlst, Dmc1, Doc2g, Dop1a, Dync1i1, Eepd1,
Elavl2, Elmo3, Elof1, En1, Ephb1, Eya2, Fam72a, Fbxw2, Fnbp1l, Fnip2, Foxi1, Frrs1l, Gabre, Gadl1, Gjd4, Glyr1, Gm12522, Gm16853, Gm19557, Gm4890, Golph3l, Gpc3, Gpc5, Hmgb4, Hoxa3,
Hoxa6, Hoxb2, Id2, Ifrd2, Igf1, Ikzf2, Inpp5e, Inppl1, Irs1, Itch, Itga11, Itgb8, Ivns1abp, Jazf1, Kcnc2, Kcnh2, Kcnma1, Kirrel2, Kitl, Kmt2c, L3mbtl3, Ldlrad3, Lhx6, Lingo4, Lmnb1,
Lrrc46, Lrrfip1, Lrrtm1, Ltbp1, Ly6g5c, Mapre2, Medag, Mef2c, Mettl23, Mgat4c, Mir100, Mir100hg, Mir124a-2, Mir125b-1, Mir1895, Mir190b, Mir1931, Mir1932, Mir1938, Mir1946a, Mir1962, Mir1963, Mir1971, Mir199b, Mir1b,
Mir3961, Mir3967, Mir466q, Mir467g, Mir486, Mir496b, Mir5046, Mir5097, Mir5114, Mir5121, Mir5124a, Mir5131, Mir5135, Mir6239, Mir6342, Mir6355, Mir6357, Mir6374, Mir6375, Mir6379, Mir6386, Mir6387, Mir6396, Mir6400, Mir6402,
Mir6406, Mir6407, Mir6408, Mir669n, Mir681, Mir690, Mir704, Mir707, Mir709, Mir762, Mir9-2, mmu-let-7a-1-3p, mmu-let-7a-5p, mmu-let-7d-3p, mmu-let-7d-5p, mmu-let-7f-1-3p, mmu-let-7f-5p, mmu-miR-100-3p, mmu-miR-100-5p, mmu-miR-101b-3p, mmu-miR-101b-5p, mmu-miR-107-3p, mmu-miR-107-5p, mmu-miR-10a-3p, mmu-miR-10a-5p,
mmu-miR-1186a, mmu-miR-1199-3p, mmu-miR-1199-5p, mmu-miR-124-3p, mmu-miR-124-5p, mmu-miR-125b-1-3p, mmu-miR-125b-5p, mmu-miR-132-3p, mmu-miR-132-5p, mmu-miR-135b-3p, mmu-miR-135b-5p, mmu-miR-136-3p, mmu-miR-136-5p, mmu-miR-143-3p, mmu-miR-143-5p, mmu-miR-145a-3p, mmu-miR-145a-5p, mmu-miR-150-3p, mmu-miR-150-5p, mmu-miR-153-3p, mmu-miR-153-5p, mmu-miR-17-3p, mmu-miR-17-5p, mmu-miR-182-3p, mmu-miR-182-5p,
mmu-miR-183-3p, mmu-miR-183-5p, mmu-miR-184-3p, mmu-miR-184-5p, mmu-miR-18a-3p, mmu-miR-18a-5p, mmu-miR-190b-3p, mmu-miR-190b-5p, mmu-miR-1940, mmu-miR-1947-3p, mmu-miR-1947-5p, mmu-miR-1964-3p, mmu-miR-1964-5p, mmu-miR-1968-3p, mmu-miR-1968-5p, mmu-miR-1982-5p, mmu-miR-1982.1-3p, mmu-miR-1982.2-3p, mmu-miR-199b-3p, mmu-miR-199b-5p, mmu-miR-19a-3p, mmu-miR-19a-5p, mmu-miR-19b-1-5p, mmu-miR-19b-3p, mmu-miR-1b-3p,
mmu-miR-1b-5p, mmu-miR-20a-3p, mmu-miR-20a-5p, mmu-miR-212-3p, mmu-miR-212-5p, mmu-miR-216a-3p, mmu-miR-216a-5p, mmu-miR-218-1-3p, mmu-miR-218-5p, mmu-miR-219-2-3p, mmu-miR-219-5p, mmu-miR-23b-3p, mmu-miR-23b-5p, mmu-miR-27b-3p, mmu-miR-27b-5p, mmu-miR-3057-3p, mmu-miR-3057-5p, mmu-miR-3075-3p, mmu-miR-3075-5p, mmu-miR-3087-3p, mmu-miR-3087-5p, mmu-miR-3099-3p, mmu-miR-3099-5p, mmu-miR-3106-3p, mmu-miR-3106-5p,
mmu-miR-345-3p, mmu-miR-345-5p, mmu-miR-378a-3p, mmu-miR-378a-5p, mmu-miR-486-3p, mmu-miR-486-5p, mmu-miR-5115, mmu-miR-6392-3p, mmu-miR-6392-5p, mmu-miR-6537-3p, mmu-miR-6537-5p, mmu-miR-677-3p, mmu-miR-677-5p, mmu-miR-693-3p, mmu-miR-693-5p, mmu-miR-760-3p, mmu-miR-760-5p, mmu-miR-770-3p, mmu-miR-770-5p, mmu-miR-7b-3p, mmu-miR-7b-5p, mmu-miR-9-3p, mmu-miR-9-5p, mmu-miR-92a-1-5p, mmu-miR-92a-3p,
mmu-miR-96-3p, mmu-miR-96-5p, Msh5, Mybpc1, Naalad2, Nalcn, Ncoa1, Ndrg3, Ndst4, Nfia, Nkain1, Nkx2-2os, Notch1, Nps, Nr3c1, Ola1, Or5m8, Otud1, Pabir1, Pabir3, Pask, Pax8, Pfdn6, Pfn1, Phc2,
Pigs, Pparg, Ppm1n, Ppp1r3e, Prmt5, Prps1l1, Psmb8, Ptgr3, Ptpa, Rab1, Rab37, Ranbp3l, Rapgef4, Rara, Rbx1, Rc3h2, Rcan1, Rmrp, Rpl7, Rps25, Rrp36, Rspry1, Rtraf, Rxra, Rxrb,
Rxrg, Samd1, Sel1l, Selplg, Sf3b4, Sfn, Sh2d1a, Shank2, Six3os1, Skida1, Slc23a2, Slc25a2, Slc61a1, Smad4, Smtnl1, Snhg8, Snora24, Sohlh2, Sort1, Sost, Sowaha, Sox2ot, Spmip2, Srsf6, Ssc5d,
Ssrp1, Stip1, Strip1, Stx4a, Syvn1, Tbx2, Tgif1, Tgif2, Tgm3, Thap12, Thsd7b, Tinf2, Tmem109, Tmem127, Tmem131l, Tmem218, Tnpo1, Tomm70a, Tpbg, Traf7, Trappc2, Trim55, Ttll11, Ttn, Ttyh2,
Tubd1, Ube2e2, Ubr3, Unc13b, Unc5a, Usp16, Uts2, Vldlr, Vma22, Wac, Wars1, Ywhaz, Zbtb46, Zc3h7a, Zfand2b, Zfhx4, Zfp536
